Organism: Bos taurus
Source: Gene Ontology annotations
Aspect: biological process
Evidence codes: IBA biological aspect of ancestor; IEA electronic annotation; ISS sequence or structural similarity

Genes annotated directly (4):
- ACACA: involved in, IEA; ISS
- ACOT12 (acyl-CoA thioesterase 12): involved in, IBA
- HMGCS1 (3-hydroxy-3-methylglutaryl-CoA synthase 1): involved in, IEA
- HMGCS2 (3-hydroxy-3-methylglutaryl-CoA synthase 2): involved in, IEA; IBA

Further genes annotated to more specific terms (16):
A0AAA9T4D8 PDHA1 MVK PMVK PDHX PPCS ACSS1 PDHB NME1 MVD ACAT1 PDHA2 HMGCR DLD DLAT ACLY

GO term: acetyl-CoA metabolic process
The chemical reactions and pathways involving acetyl-CoA, a derivative of coenzyme A in which the sulfhydryl group is acetylated; it is a metabolite derived from several pathways (e.g. glycolysis, fatty acid oxidation, amino-acid catabolism) and is further metabolized by the tricarboxylic acid cycle. It is a key intermediate in lipid and terpenoid biosynthesis.
Identifier: GO:0006084
Synonyms: acetyl coenzyme A metabolic process; acetyl coenzyme A metabolism; acetyl-CoA metabolism
Parent terms: is a acyl-CoA metabolic process
Child terms with annotated genes: acetyl-CoA biosynthetic process (10); isopentenyl diphosphate biosynthetic process, mevalonate pathway (4); acetyl-CoA catabolic process (3)
